Curated Gene Ontology annotations of one organism
Evidence codes: EXP inferred from experiment; IDA direct assay; TAS traceable author statement

extracellular region (cellular component, GO:0005576)
- P86394 (Bacteriocin SRCAM 1580): located in, EXP PMID:15690798

acid-thiol ligase activity (molecular function, GO:0016878)
- btrJ ([Butirosin acyl-carrier protein]--L-glutamate ligase): enables, IDA PMID:15975512

alpha-amylase activity (molecular function, GO:0004556)
- igtZ (Alpha-amylase): enables, IDA PMID:17090949

amidine-lyase activity (molecular function, GO:0016842)
- btrG (Gamma-L-glutamyl-butirosin B gamma-glutamyl cyclotransferase): enables, IDA PMID:17462573

aminoacyltransferase activity (molecular function, GO:0016755)
- btrH (Ribostamycin:4-(gamma-L-glutamylamino)-(S)-2-hydroxybutanoyl-[BtrI acyl-carrier protein] 4-(gamma-L-glutamylamino)-(S)-2-hydroxybutanoate transferase): enables, IDA PMID:17462573

carboxy-lyase activity (molecular function, GO:0016831)
- btrK (L-glutamyl-[BtrI acyl-carrier protein] decarboxylase): enables, IDA PMID:15975512

hydrolase activity, acting on carbon-nitrogen (but not peptide) bonds, in linear amides (molecular function, GO:0016811)
- btrD (2'-N-acetylparomamine deacetylase): enables, IDA PMID:17226887

nucleotidyltransferase activity (molecular function, GO:0016779)
- btrD: NOT enables, IDA PMID:17226887

oxidoreductase activity, acting on paired donors, with incorporation or reduction of molecular oxygen, reduced flavin or flavoprotein as one donor, and incorporation of one atom of oxygen (molecular function, GO:0016712)
- btrV (4-(gamma-L-glutamylamino)butanoyl-[BtrI acyl-carrier protein] monooxygenase BtrO): enables, TAS PMID:15975512
- btrO (4-(gamma-L-glutamylamino)butanoyl-[BtrI acyl-carrier protein] monooxygenase BtrO): enables, TAS PMID:15975512

pentosyltransferase activity (molecular function, GO:0016763)
- btrL (Neamine phosphoribosyltransferase): enables, IDA PMID:17482823

phosphatase activity (molecular function, GO:0016791)
- btrP (5''-phosphoribostamycin phosphatase): enables, IDA PMID:17482823

protein homodimerization activity (molecular function, GO:0042803)
- btrK: enables, IDA PMID:15975512

transaminase activity (molecular function, GO:0008483)
- btrB (Neamine transaminase BtrB): enables, IDA PMID:17206729

antibiotic biosynthetic process (biological process, GO:0017000)
- btrL: involved in, IDA PMID:17482823
- btrV: involved in, IDA PMID:15975512
- btrG: involved in, IDA PMID:17462573
- btrH: involved in, IDA PMID:17462573
- btrK: involved in, IDA PMID:15975512
- btrO: involved in, IDA PMID:15975512
- btrJ: involved in, IDA PMID:15975512
- btrD: involved in, IDA PMID:17226887
- btrB: involved in, IDA PMID:17206729
- btrP: involved in, IDA PMID:17482823

protein homotetramerization (biological process, GO:0051289)
- btrV: involved in, IDA PMID:15975512

starch catabolic process (biological process, GO:0005983)
- igtZ: involved in, IDA PMID:17090949

Organism: Niallia circulans
